Relations of Homo sapiens HES6 in curated interaction databases, through Pathway Commons

HES6 interacts with ACBD6 (BioGRID) [PMID 33961781]; ARAP3 (BioGRID) [PMID 33961781]; C14orf119 (IntAct/BioGRID) [PMID 32296183]; CCP110 (BioGRID) [PMID 33961781]; CHCHD2 (BioGRID) [PMID 33961781]; CREBBP (BioGRID) [PMID 18160400]; CSNK2A1 (BioGRID) [PMID 17868320]; EP300 (BioGRID) [PMID 33742100]; ERF (BioGRID) [PMID 33961781]; ESRP2 (BioGRID) [PMID 33961781]; FBXL6 (BioGRID) [PMID 33961781]; HERC1 (BioGRID) [PMID 33961781]; HES1 (BioGRID) [PMID 10851137, 17586813, 17868320, 33961781]; HNRNPH1 (BioGRID) [PMID 26760575]; HOXC8 (BioGRID) [PMID 33961781]; IQGAP3 (BioGRID) [PMID 33961781]; KIAA1671 (BioGRID) [PMID 33961781]; KRTAP10-9 (IntAct/BioGRID) [PMID 32296183]; MAPK3 (BioGRID) [PMID 17868320]; N4BP2L2 (BioGRID) [PMID 33961781]; NAB2 (BioGRID) [PMID 33961781]; NEUROG3 (IntAct/BioGRID) [PMID 28514442, 33961781]; NOC2L (BioGRID) [PMID 33961781]; POLD1 (BioGRID) [PMID 33961781]; PPIP5K1 (BioGRID) [PMID 33961781].
HES6 interacts with PRKN (BioGRID) [PMID 35256949]; RAB2A (IntAct/BioGRID) [PMID 32296183]; RAD17 (BioGRID) [PMID 33961781]; RGL3 (BioGRID) [PMID 33961781]; RGPD3 (BioGRID) [PMID 33961781]; RHPN2 (BioGRID) [PMID 33961781]; RICTOR (BioGRID) [PMID 33961781]; RLIM (BioGRID) [PMID 33961781]; SMARCD1 (IntAct/BioGRID) [PMID 32296183]; TCF7L2 (BioGRID) [PMID 33961781]; TLE1 (IntAct/BioGRID) [PMID 11551980, 20211142, 33961781]; TLE3 (BioGRID) [PMID 33961781]; TLE4 (BioGRID) [PMID 33961781]; TLE5 (BioGRID) [PMID 33961781]; TOP3B (BioGRID) [PMID 35748872]; TUBA1A (BioGRID) [PMID 33961781]; TUBGCP6 (BioGRID) [PMID 33961781]; TWIST1 (IntAct/BioGRID) [PMID 21983900]; USP4 (BioGRID) [PMID 33961781]; WASHC5 (BioGRID) [PMID 33961781]; ZNF195 (BioGRID) [PMID 33961781].